microRNA set: AUGUGUG
Species: Mus musculus
Database: miEAA, miRBase Seed family mature

microRNAs (4):
mmu-miR-1187, mmu-miR-466a-5p, mmu-miR-466e-5p, mmu-miR-466p-5p
